Organism: Homo sapiens
Source: Human Protein Atlas

Genes (99):
- NAF1 (nuclear assembly factor 1 ribonucleoprotein)
- MRM2
- MPHOSPH10 (M-phase phosphoprotein 10)
- FCF1 (FCF1 rRNA-processing protein)
- NSUN5 (NOP2/Sun RNA methyltransferase 5)
- CDKN2A (cyclin dependent kinase inhibitor 2A)
- PES1 (pescadillo ribosomal biogenesis factor 1)
- TENT4B (terminal nucleotidyltransferase 4B)
- IMP4 (IMP U3 small nucleolar ribonucleoprotein 4)
- RPP25 (ribonuclease P/MRP subunit p25)
- EXOSC2 (exosome component 2)
- EXOSC3 (exosome component 3)
- UTP20 (UTP20 small subunit processome component)
- UTP11 (UTP11 small subunit processome component)
- TRMT112 (tRNA methyltransferase activator subunit 11-2)
- UTP4 (UTP4 small subunit processome component)
- PA2G4 (proliferation-associated 2G4)
- RRP1
- EXOSC1 (exosome component 1)
- RPP38 (ribonuclease P/MRP subunit p38)
- ERI1 (exoribonuclease 1)
- MTERF4 (mitochondrial transcription termination factor 4)
- DIMT1
- NOL9 (nucleolar protein 9)
- UTP23 (UTP23 small subunit processome component)
- RRP36
- TFB2M (transcription factor B2, mitochondrial)
- MRM3
- RBFA (ribosome binding factor A)
- POP7 (POP7 ribonuclease P/MRP subunit)
- NOP10 (NOP10 ribonucleoprotein)
- WBP11 (WW domain binding protein 11)
- DDX47 (DEAD-box helicase 47)
- FRG1 (FSHD region gene 1)
- NOP14 (NOP14 nucleolar protein)
- FBL
- WDR75 (WD repeat domain 75)
- EXOSC4 (exosome component 4)
- DDX21 (DExD-box helicase 21)
- MTREX (Mtr4 exosome RNA helicase)
- WDR12 (WD repeat domain 12)
- WDR55 (WD repeat domain 55)
- RRP8
- DDX17 (DEAD-box helicase 17)
- DIS3 (DIS3 exosome endoribonuclease and 3'-5' exoribonuclease)
- LYAR (Ly1 antibody reactive)
- DKC1 (dyskerin pseudouridine synthase 1)
- TFB1M (transcription factor B1, mitochondrial)
- POP5 (POP5 ribonuclease P/MRP subunit)
- MPHOSPH6 (M-phase phosphoprotein 6)
- EXOSC6 (exosome component 6)
- UTP6 (UTP6 small subunit processome component)
- NAT10 (N-acetyltransferase 10)
- EXOSC7 (exosome component 7)
- AK6 (adenylate kinase 6)
- WDR43 (WD repeat domain 43)
- TSR2 (TSR2 ribosome maturation factor)
- EXOSC10 (exosome component 10)
- NOP2 (NOP2 nucleolar protein)
- C1D (C1D nuclear receptor corepressor)
- SUV39H1 (SUV39H1 histone lysine methyltransferase)
- LAS1L (LAS1 like ribosome biogenesis factor)
- GAR1 (GAR1 ribonucleoprotein)
- UTP18 (UTP18 small subunit processome component)
- DDX56 (DEAD-box helicase 56)
- KRR1 (KRR1 small subunit processome component)
- EXOSC5 (exosome component 5)
- NOL8 (nucleolar protein 8)
- RPP40 (ribonuclease P/MRP subunit p40)
- DCAF13 (DDB1 and CUL4 associated factor 13)
- NSA2 (NSA2 ribosome biogenesis factor)
- ISG20 (interferon stimulated exonuclease gene 20)
- MRM1
- SPOUT1 (SPOUT domain containing methyltransferase 1)
- NOL11 (nucleolar protein 11)
- TRMT2B (tRNA methyltransferase 2B)
- RPF1 (ribosome production factor 1 homolog)
- EXOSC8 (exosome component 8)
- NSUN4 (NOP2/Sun RNA methyltransferase 4)
- CHD7 (chromodomain helicase DNA binding protein 7)
- LSM6 (LSM6 homolog, U6 small nuclear RNA and mRNA degradation associated)
- EMG1 (EMG1 N1-specific pseudouridine methyltransferase)
- RRP9
- UTP15 (UTP15 small subunit processome component)
- EIF4A3 (eukaryotic translation initiation factor 4A3)
- RPUSD4 (RNA pseudouridine synthase D4)
- EXOSC9 (exosome component 9)
- IMP3 (IMP U3 small nucleolar ribonucleoprotein 3)
- TSR3 (TSR3 ribosome maturation factor)
- PDCD11 (programmed cell death 11)
- FTSJ3 (FtsJ RNA 2'-O-methyltransferase 3)
- DDX55 (DEAD-box helicase 55)
- DDX51 (DEAD-box helicase 51)
- HEATR1 (HEAT repeat containing 1)
- FBLL1
- BOP1 (BOP1 ribosomal biogenesis factor)
- BUD23
- NHP2 (NHP2 ribonucleoprotein)
- RPP30 (ribonuclease P/MRP subunit p30)

Gene class: rRNA processing
